regulation of ATP biosynthetic process
Xenopus laevis, Gene Ontology annotations

Any process that modulates the frequency, rate or extent of ATP biosynthetic process.

Identifier: GO:2001169
Synonyms: regulation of ATP anabolism; regulation of ATP biosynthesis; regulation of ATP formation; regulation of ATP synthesis
Parent terms: is a regulation of purine nucleotide biosynthetic process; is a regulation of ATP metabolic process
Regulates: regulates ATP biosynthetic process
Child terms with annotated genes: regulation of mitochondrial ATP synthesis coupled proton transport (1)
Aspect: biological process
Evidence codes: IEA electronic annotation

Genes annotated directly (2):
- pid1.L (phosphotyrosine interaction domain containing 1 L homeolog): acts upstream of or within, IEA
- pid1.S (phosphotyrosine interaction domain containing 1 S homeolog): acts upstream of or within, IEA

Further genes annotated to more specific terms (1):
atpsckmt.S
